Relations of Homo sapiens ZNF366 in curated interaction databases, through Pathway Commons

ZNF366 interacts with A2M (IntAct) [PMID 32814053]; AKAP8L (IntAct/BioGRID) [PMID 32296183]; APBB2 (IntAct) [PMID 32814053]; APP (IntAct) [PMID 32814053]; ATF2 (BIND) [PMID 15546613]; ATXN1 (IntAct) [PMID 32814053]; ATXN3 (IntAct) [PMID 32814053]; CARD10 (IntAct/BioGRID) [PMID 32296183]; CDC6 (BIND) [PMID 16109380]; CEP70 (IntAct/BioGRID) [PMID 25416956, 29892012, 31515488, 32296183]; CSNK2A1 (BIND) [PMID 15893730]; CSNK2B (BIND) [PMID 15893730]; CTBP1 (IntAct) [PMID 17085477]; CTDP1 (BIND) [PMID 15893730]; DCLK3 (IntAct) [PMID 29534157]; DMWD (IntAct) [PMID 32814053]; DNM2 (IntAct) [PMID 32814053]; DR1 (BIND) [PMID 15893730]; DRAP1 (BIND) [PMID 15893730]; E2F1 (BIND) [PMID 15706352]; E2F2 (BIND) [PMID 15706352]; E2F3 (BIND) [PMID 15706352]; E2F4 (BIND) [PMID 11799067, 15525513, 15706352, 15782160]; ERCC3 (BIND) [PMID 15893730]; ESR1 (IntAct) [PMID 17085477].
ZNF366 interacts with FOXM1 (BIND) [PMID 15654331]; GLE1 (IntAct) [PMID 32814053]; GRN (IntAct) [PMID 32814053]; GTF2F1 (BIND) [PMID 15893730]; HTT (IntAct) [PMID 32814053]; JUN (BIND) [PMID 15546613]; KDM5A (BIND) [PMID 15949438]; KIF1B (IntAct) [PMID 32814053]; KLHL15 (BioGRID) [PMID 33961781]; MCM5 (BIND) [PMID 16109380]; MED23 (BIND) [PMID 15893730]; MYC (BIND) [PMID 15944709]; NRIP1 (IntAct) [PMID 17085477]; ORC1 (BIND) [PMID 16109380]; ORC2 (BIND) [PMID 16109380]; ORC4 (BIND) [PMID 16109380]; PEX1 (IntAct) [PMID 32814053]; PINK1 (IntAct) [PMID 32814053]; POLR2A (BIND) [PMID 15899964]; POLR2D (BIND) [PMID 15893730]; PRPS1 (IntAct) [PMID 32814053]; PSEN2 (IntAct) [PMID 32814053]; PSMA3 (IntAct/BioGRID) [PMID 25416956, 29892012, 31515488]; RB1 (BIND) [PMID 15949438]; RBL2 (BIND) [PMID 15525513, 15949438].
ZNF366 interacts with RHOBTB1 (BIND) [PMID 15949438]; RNF11 (IntAct) [PMID 32814053]; SNCA (IntAct) [PMID 32814053]; SPRED1 (IntAct) [PMID 32814053]; STAT5A (BIND) [PMID 15735688]; SUB1 (BIND) [PMID 15893730]; TAF1 (BIND) [PMID 15899964]; TARDBP (IntAct) [PMID 32814053]; TBP (BIND) [PMID 15893730]; TRIM54 (IntAct/BioGRID) [PMID 31391242]; TSC1 (IntAct) [PMID 32814053]; UBE3A (BioGRID) [PMID 33961781]; WFS1 (IntAct) [PMID 32814053].